CMAS (Homo sapiens): relations recorded in MSigDB transcription factor motif sets

CMAS has its expression controlled by BACH2; EGR1; EGR2; EGR3; ELF1; ETS2; ETV4; GABPA; GABPB2; GATA1; GATA3; JUN; LEF1; LMO2; MAFG; NFE2; NFE2L1.